Organism: Homo sapiens
Source: ChEA3 tissue library, urinary
Content: genes co-expressed with the factor in samples of this tissue

Co-expressed genes (300):
GSG1L, DISP2, SP8, NOVA2, HS3ST4, REPS2, STUM, HOXC12, FOXB2, POU3F2, ZIC5, NKX2-3, CXXC4, OAZ2, NXPE2P1, HMGB3, MUM1, EGR3, MTCYBP1, DNM1P47, ATP7B, PNLIP, ITGA7, KRT17P2, PLA2G10,
CST13P, RP11-1021N1.1, CPA2, HECTD4, ANAPC2, HS3ST2, ZNF736P3Y, RP11-434H6.2, ARGFXP1, RAC1P6, SMIM1, PRMT7, RP11-1109M24.12, CELA3A, TRBV1, FBXO46, AP000567.27, RP11-161P17.2, CD6, RASGEF1C, RP11-62L10.1, IGHV3-30-2, AP3B2, RP11-419L9.1, STMN1P2,
RP11-19H6.1, GOLGA2P9, CLPS, KIAA0586, IGKV2D-23, CPA1, KAT8, CTD-2369P2.10, AC007064.29, ZNF624, KRTAP2-5P, CTRB2, RP1-172I22.1, NOBOX, EML2, SAMD13, ELOA3P, CTRB1, ACTR3BP1, GUSBP9, NRSN1, GRAMD4P1, ATP5PD, PHLDB3, TSNARE1,
TSPY13P, AC007322.3, AMY2A, ZFHX3, RP1-85D24.2, LELP1, RP5-1108M17.5, AC009947.2, RP11-321E2.12, MICA, PCDH8P1, AC004076.9, RP11-955H22.4, FBXO9, KATNIP, VN1R33P, RAB37, RP11-345E19.2, KDM4B, ZNF485, RARRES2P9, MAPK9, OR8J1, RP11-241F15.5, KRT19P2,
CPB1, DUX4L35, CTD-2230M5.3, FTH1P26, RARRES2P6, SYCN, AC004987.10, FEZF2, ZFPM2, OR5G5P, RP13-379L11.3, RP11-1166P10.6, COL25A1, C16orf54, OSBPL10, RARRES2P10, RP4-717M23.2, ASAH2B, BLTP3A, AC010141.4, IFT43, RP11-432M8.20, FAM185A, ZMAT5, RP11-109F19.1,
TSPY11P, SLC38A9, SLC29A4P2, FXNP1, PKD1P1, HMGA1P7, MARK2P13, OBSCN, RPP40P2, ABHD17AP7, SLC25A1P4, DUX4L4, CNN2P7, PNLIPRP2, MAS1LP2, CBX1P5, GP2, RP11-467I20.5, RP11-177B4.1, EVX2, SPATA31E3P, SAPCD2P2, TSPY25P, ECM1P1, STK11IP,
DAZ3, ARHGAP23P1, CFD, CACNA1G, RPL9P16, OR6C4, DACT3, GRAMD4P2, RP11-24P24.1, TNRC18P1, SKOR2, POLR3KP2, AC138035.3, IGHVIII-26-1, RP5-1116H23.1, SDHAP2, TAS2R16, CU104787.1, RP11-97I14.1, DUX4L33, TOR3A, PKD1, KRTAP4-5, ARHGAP10, RP11-443C10.3,
HDAC4, RP11-126O22.7, GSX1, IGHV3-50, ZNF500, RP11-580J4.1, S1PR3, ZNF85, GEMIN2, LL22NC03-22A12.9, RABEPKP1, SLC30A4, TEX101, RP11-313P13.4, ODAD1, KRT17P1, RP11-598G2.1, RP11-126O22.2, RP11-417P24.1, GRID2IP, GPR137C, IGHVIII-67-3, CTD-2144E22.11, RP11-98J23.1, OR6C6,
EEF1AKMT1, CTB-159G17.4, IRX1P1, OR6N1, KRTAP19-4, RP11-22N12.2, RP11-72M10.5, IGHVII-31-1, TSPAN7, HSPB9, MARK4, OR10K1, CELA3B, PGAP1, YRDCP3, TRIM60P16, UNC13C, SNED1, COX6B1P7, PHLPP1, AC013269.5, TMEM268, RPL36P1, MRPL20, CIRBP,
PLA2G1B, RP11-356I18.1, TARS2P1, CTD-2007F2.1, DCDC2B, CCDC60, TRAJ60, ELOA2, RP11-1415C14.4, NDRG3, SFMBT2, PLEKHM2, HTT, FAM185BP, PMS2P3, EIF1AD, CAMK2G, OR4Q2, AC005086.3, RGS9, OPN1LW, CARM1, OR7G15P, RP11-392L5.2, KCNN2,
COX5BP8, OR5AP2, EFCAB12, AARD, RP11-89C3.2, SLC7A5P2, RP11-958N24.1, QRICH1, TRRAP, MARCKSL1P2, HTATSF1, COL16A1, OR8U1, OR6C2, AOPEP, THSD4, CCER1, H4C5, CCDC134, ARGFX, SCMH1, FAM197Y7, CDYL, RPTOR, CACNA1C,
PWWP2AP1, PLEKHG6, PLCB1, REXO1L2P, SLC1A6, BMP8B, TANC1, OR6J1, EHMT1, LINC02914, MCF2L2, MTCL2, RP11-228O6.2, AC092566.1, RP11-583F24.3, CICP14, POTEB, RP11-1212A22.1, GS1-124K5.2, KRTAP10-7, OR5D18, RP11-216M21.1, AC068831.12, SMG1P4, RP11-135M8__A.1

Transcription factor: FOXF2 (forkhead box F2)
